Organism: Homo sapiens
Source: DisGeNET, all sources
Class: Disease or Syndrome

Score 0.3 or more (118):
AGT CASP3 ACE HMGB1 IL1B MMP2 MMP9 NOS3 TGFB1 TNF NPPA GSK3B ICAM1 GATA4 CAT PPARGC1A S100B SOD2 BECN1 PLAU PLN BCL2L1 HSD11B2 IL10 LTA
MYH7 PSMA6 MIAT OLR1 PHACTR1 BRAP MIA3 SH2B3 WDR12 APOE BCL2 EPO ESR1 F2 F5 F7 IL6 ITGB3 LGALS2 NR3C2 PLAT REN CXCL12 THBD TNNI3
TNFSF4 P2RY12 LGALS3 KIF6 ATM F13A1 LRP8 HP IL1RN TP53 BAX KLK1 HSPA5 JAK2 NOS2 SOD1 MIR145 PAPPA TIMP2 DDIT3 GCLC GCLM IL6R TM6SF2 ACTA2
CKM LAMP2 PRKCE SELL NRIP1 ADORA1 ADORA3 ADRB2 AGTR1 ANGPT1 ATP1A1 BAK1 CKB CREB1 CREM CRP CCN2 EDN1 GGT1 GJA1 HIF1A HMOX1 IFNA2 IGF1 LDHA
MMP1 NPPB SERPINE1 PDE3A CCL2 VDAC1 VWF DGKZ ADIPOQ SIRT1 TNFRSF12A KLF13 MFF ACE2 DAB2IP MIR125B2 MIR423 MIR761

Score 0.1 to 0.3 (354):
AKT1 NFE2L2 MAPK1 SELP F3 THBS1 SIRT3 CYBB ADRB1 ANGPT2 FN1 IL17A SMAD2 POSTN AGER C3 CD36 TNC TNFRSF1A PDE5A CD59 CYBA REG1A CCL5 ANXA5
CASR CDKN1B CSF2 CTSB EDNRA FLT1 COL3A1 MTOR HSPD1 MIF NFKBIA PGF PLAUR TBX5 TNFRSF1B UTS2 APOH BDKRB1 BDKRB2 BNIP3 CAV3 VCAN EDNRB IGF1R ITGB1
KCNK2 SMAD4 MDH2 MDK MEF2C MMP13 MMP14 MYH6 OPA1 SDC1 SFRP2 SPARC TFPI TGFBR1 TRPV1 SOCS1 ADAMTS1 EGLN1 HAMP MAP1LC3A EGLN3 ABO AK1 BIRC5 APOB
ATP5F1D AVPR1A C7 C8A C8B CCNA2 CFL1 CCR3 COL1A1 CSNK2A1 CSNK2B CYP11B1 DAB2 DAG1 DCN DVL1 EDN2 EPAS1 EPOR FZD2 G6PD GHRH GJA5 UTS2R GSR
HADH IL4R ITGA3 KCNJ2 LCAT LDLR LPA LPL MEF2A MAP3K5 YBX1 OPRD1 OPRK1 PEBP1 PLCB3 PPARG PTN RANBP1 RPS6KB1 SHH SLPI TBX3 TEK TGFB2 TGFBR2
TLR4 TTN TXNRD1 VDAC2 TNFRSF14 AIMP1 MFN2 RAD50 ATG7 PLCB1 CACYBP SLC27A6 FIS1 PDGFD PCSK9 SLC27A1 ABCA1 BTN2A1 SMAD3 CDKN2B-AS1 COL4A2 CTNNB1 ILF3 ENPP1 CLEC16A
FAS CAV1 CBS ELN FOS GLA GUCY1A1 LAMA3 MEFV LDLRAP1 IL23R ATP2B1 BCHE CALR CFTR CYP17A1 HLA-B IL12B IRF5 ITIH3 LIPA LMNA LRP6 LRPAP1 SMARCA4
STAT4 AP3D1 RNF13 PLCL2 ATL1 JCAD ABCG5 MAPKAP1 ALDH2 ALOX5 ALOX5AP BIN1 APOA1 APOC3 ABCC6 ARVCF AVP BRAF TSPO C4A CAD CD14 CDKN2A CETP CHRM3
CLCN1 CCR1 COL13A1 MAPK14 CSF3 CST2 CYP2C19 CYP27A1 TRDMT1 DPP4 CELSR2 F10 FES FGB FGF2 FUT7 GCG GJA4 GLP1R GNB3 GTF2I HGD HGF NRG1 NDST1
IL1A IL12A ITGA1 ITPK1 IVD LIMK1 LTBP2 MB MMP3 MPL MPO ABCC1 MTHFR MYH9 SERPINA5 PECAM1 PIGA PIK3CA PIK3CB PIK3CD PIK3CG PLA2G1B PLA2G2A PLG PML
PON1 PSMA4 PSMB4 PTGS2 PTPN11 PTPRN2 RAF1 RFC2 RGS12 SBF1 ATXN2 SCNN1A SCNN1B SCNN1G SELE SLC5A2 SRP54 STAT3 TAF4 MLX TFF1 TP73 VEGFA CLIP2 WRN
CXCR4 PLA2G7 LZTR1 KLRC4 PLA2G6 PLPP3 BAZ1B PIGQ DYRK1B GDF15 GTF2IRD1 NCOR2 ZNF536 DNAJC6 SEC24D IKZF1 EMC8 PITRM1 AGPAT2 CCT2 SEPTIN9 CPLX2 TSPAN9 MORF4L1 DIDO1
MMRN1 TCF25 PDZD2 CUL9 ZC3H3 NUP210 SLC7A8 POU2F3 BSCL2 TBL2 GPR160 EIF2AK1 UHRF1 POM121L9P OSGIN1 PLA2G3 SBDS GP6 SPTBN5 ZC3HC1 ERAP1 TET2 TENM3 UGGT2 THOC2
ERGIC1 JPH3 SORCS2 MCCC2 ABCG8 GPR135 WNK2 SLC2A10 VOPP1 TRAPPC9 ACSS1 CEP19 NLRP3 LARGE2 DNAJC21 MARCHF10 YTHDF3 CAVIN1 UBAC2 MALAT1 MEIOSIN ANKUB1 LINC02908 MIR21 BCRP1
CCR2 C20orf181 PGR-AS1 IL12A-AS1

Score below 0.1, mostly text-mined (1326):
ADD1, CRK, ITGA2, AIMP2, GRAP2, AHSA1, RNF19A, POLDIP2, APOA5, ACTB, CCR5, DECR1, GABPA, ABCB1, PLA2G15, ACSS2, FSD1, FSD1L, ACCS, MIR499A, ADM, AGTR2, CYP2C9, CYP2J2, MT-CO2,
PTEN, TIMP1, TM7SF2, TNNT2, FGF23, CHDH, IKZF5, MTCO2P12, PARP1, ALB, BDNF, CX3CR1, CYP2C8, GH1, CFH, CXCL8, KDR, LTA4H, THBS4, TXN, MSC, ADAMTS13, FSTL1, MIR34A, ADRA2B,
AHSG, ANXA1, CASP1, CD34, CDKN2B, ESR2, FABP3, PTK2B, GP1BA, GSTM1, HFE, HSPB1, IL4, IL18, ITGA2B, LCN2, MBL2, MTR, PPARA, MAPK3, PROC, PTGIS, SORT1, APLN, HSPB3,
SLC33A1, TBPL1, HPSE, TRS-AGA2-3, EHMT1, OR10A4, MIR143, MIR155, MIR208A, ADAM8, ADH1C, APOA4, BMAL1, VPS51, CHI3L1, CLU, CNR2, COL4A1, CPB2, CST3, DNASE1, DSPP, EGFR, ENG, F2R,
FGA, GPT, NR3C1, HSPB2, ID2, IFNG, IL6ST, LEP, LIPC, MDM2, CIITA, MMP12, NGF, GNE, NOS1, NT5E, TNFRSF11B, OSM, MAPK8, PTH, PTGS1, PTX3, RLN2, ROS1, S100A4,
SHBG, SLC6A4, SOAT1, SPP1, ST2, TH, THPO, TIMP3, TLR2, VCAM1, NR1I2, NTN1, LRPPRC, AKR1A1, RIPK3, SMUG1, NOX4, FTO, COPD, C1QTNF9, MIR126, MIR144, MIR17, MIR210, MIR325,
SERPINA3, ALOX12, ALOX15, ANPEP, AQP9, ARG1, BGN, BMI1, BRCA1, C4B, RUNX1, CD40, CD151, CTSD, CYP1A2, CYP11B2, DES, E2F1, EGR1, EPRS1, F11, FABP4, FAP, FGF1, FGG,
FPR2, FUS, GSTP1, GSTT1, ILK, INSRR, ITGAM, KCNMA1, KIT, LBP, MGP, MME, MST1, NFKB1, NFKBIL1, NPY, NPR3, SERPINB2, PCYT1A, PDE4D, SERPINF1, PRKAA1, PRKAA2, PRKAB1, PTGER4,
S100A8, S100A9, CCL11, TFAM, THBS2, TIMP4, TMSB4X, TTR, TNFRSF4, VDR, XRCC1, SCG2, DDX39B, PROM1, PER2, SELENBP1, SOCS3, XPR1, KLF4, ATG5, ABCG1, DNM1L, DDX39A, GDF11, TRIB1,
YAP1, SLC7A9, ADAMTS7, HAVCR1, GPR162, TLR9, TREM1, MYDGF, RETN, ACKR3, SEMA6A, GAS5, COL18A1, MIR146A, MIR22, MIR223, ZGLP1, MIR208B, ACHE, ACVR1B, ADRA1A, GRK2, AIRE, APEX1, APOC1,
AR, ARSA, SERPINC1, CCND1, BMP2, BRS3, BSG, C5, C5AR1, CAST, CCND2, CD28, SCARB1, ENTPD1, CD40LG, CD68, CMA1, CNR1, COL4A3, COMT, COX8A, CRMP1, CTSG, CTSK, CYP1B1,
CYP4A11, CYP19A1, DNTT, ELANE, ENPEP, EPHX1, ETV2, F2RL1, F13B, FBN1, FCN1, FCN2, FOXM1, FLNA, GAP43, GHSR, GIPR, GLI3, GPER1, GPR42, CXCL1, GSN, GSTM2, HSPA4, IFNA1,
IFNA13, IGF2, IGF2R, IL15, CXCL10, INS, PDX1, KCNQ1, KNG1, LIF, LIFR, LOX, LTC4S, SMAD1, MCAM, KMT2A, FOXO4, MPI, MTAP, NCAM1, NPPC, NPR1, NUCB2, PCSK1, PF4,
PFN2, PIM1, PKD1, PPIA, PRKCA, PRKCB, PTPN1, MOK, RYR2, S100A1, ATXN1, SDC4, SEMA3F, SLC2A1, SMN1, SMN2, SOD3, SREBF2, SSTR4, TCP1, TGFBR3, THY1, TLR3, UCP2, UTRN,
BEST1, XPO1, APOL1, FCN3, BHLHE40, DENR, TNFSF10, CREG1, LPAR2, CD163, LIPG, BAG3, PTGES, CLOCK, KLK4, HDAC4, RAPGEF5, KCNE2, NR1H3, EBI3, SEMA3A, PROCR, TXNRD2, CXCR6, NES,
KCNQ1OT1, MRAS, ACSL6, DDAH2, PADI4, DDAH1, DAPK2, MTHFD1L, INTU, PDCD4, ANGPTL3, SETD2, DUOX2, DELEC1, INSIG2, SLC25A37, ACSL5, DUOX1, CCHCR1, UGT1A1, SLC52A1, RCBTB1, NEIL3, MEG3, KDM3A,
APOM, CXCL16, HPSE2, ADM2, IL33, PRRT2, AZIN2, TXNRD3, CGAS, LRG1, CYP2R1, PLB1, ZNF627, FNDC5, TAS2R50, BTBD8, BRINP3, GOLGA6A, NANOS3, MIRLET7I, MIR100, MIR106B, MIR132, MIR150, MIR183,
MIR203A, MIR23A, MIR29B1, MIR29B2, MIR30A, MIR30B, MIR98, ZFAS1, MIR326, MIR375, MIR590, MIR711, A2M, ABCA4, AOC1, ACACA, ACACB, ACTG1, ACTG2, ADA, ADAM10, ADH1B, ADH5, ADORA2B, ADRB3,
AGRP, JAG1, APLNR, AHR, AKT2, ALCAM, AMPD1, ANG, ANK2, ANXA7, APAF1, APC, APOA2, APOC2, APOC4, APOD, APP, APRT, AREG, ARR3, ASIP, ASPA, ATF3, ATOH1, ATP5PF,
ATR, AZU1, B2M, BAAT, BACH1, BCL2A1, CFB, CEACAM1, BID, CXCR5, BMP6, BNIP3L, BPI, BRCA2, KLF9, BTK, SERPING1, C3AR1, C9, CA2, CA3, SLC25A20, CALCR, CALM2, CAMP,
CANX, CASP7, CASP8, CASP9, RUNX3, CCK, CD5L, CD27, CD44, CD69, CDK1, CDC42, CDH2, CDH11, CDH13, CDKN1A, CDKN1C, CDX2, CEACAM5, CEBPD, CECR, CENPC, CEACAM3, CEACAM7, CHAT,
CHGA, CHRNA4, CHRNA5, CHUK, CKMT2, ERCC8, CCR7, CNP, COL1A2, COL5A2, COMP, CP, CPA3, CPOX, CPT1A, CPT2, CR1, CRX, CRY2, CSH1, CSH2, NKX2-5, CTSE, CTSZ, CXADR,
CYP1A1, CYP2D6, CYP3A4, CYP7A1, DBH, DBP, DCC, DDT, DHCR24, SEPTIN1, DIO3, DLD, DMD, DNMT1, DNMT3A, DRD1, ATN1, RCAN1, TSC22D3, HBEGF, DUSP1, DYRK1A, E2F4, ECE1, ECM1,
S1PR1, S1PR3, EFNA3, EIF4EBP1, MARK2, ENO1, ENO2, EPHB2, EPHB4, EPHX2, ERBB2, ERBB4, ESRRA, EZH2, F9, FABP2, FANCD2, FAT1, FBP1, FCAR, FCGR2A, FCGR3A, FCGR3B, FER, FGF9,
FGFR1, FGFR3, FOXO1, FOXO3, FLT4, FOLH1, FOLR1, FOLR2, FPR1, FXN, GAST, FUT4, FYN, GARS1, GAS6, GATA3, GC, GCGR, GCH1, GCKR, GDF1, MSTN, GDF10, GFAP, GLO1,
GLRA2, GOLGA4, GPI, GPLD1, CXCR3, GPR17, GRK4, GPX1, GPX4, GRB2, GRIA1, CXCL2, GUCY1B1, GYS1, GZMB, HABP2, SERPIND1, HDAC1, HHEX, HIC1, HLA-C, HLA-DMB, HLA-DPB2, HMGB2, HMGCR,
HMGA1, NR4A1, HRG, HSD11B1, HSF1, HSPA1A, HSPA1B, HSPA1L, HSPA9, HSP90AA1, HTR1D, HTR2A, ICAM3, IRF8, IFI27, IFNAR1, IFNGR2, IGFBP1, IGFBP3, IGFBP4, IGFBP7, IL2RB, CXCR1, CXCR2, IL11,
TNFRSF9, INHBA, KLHL27, ITGA6, IRF3, IRF6, ISL1, ITGB2, ITIH4, KCNE1, KCNJ11, KCNN4, KLKB1, KRT1, KRT16, LAD1, LAIR1, RPSA, LCP1, LCT, LEPR, LGALS3BP, LIPE, LRP1, LTB,
CYP4F3, CD180, LYN, TACSTD2, SMAD7, MAG, MAP4, MAPT, MAS1, MBNL1, MCL1, CD46, MEIS2, MAP3K3, MET, MFAP1, KITLG, CXCL9, MITF, MMP7, MMP8, MRE11, MSRA, MT1JP, MT-CO1,
MTHFD1, MT-ND2, MTTP, MYBL2, MYD88, MYLK, NAB1, NDUFA2, NTRK2, OGG1, OGN, SLC67A1, P2RX7, P2RY1, P2RY2, P4HB, PAK1, PAM, PRKN, PC, PCNA, PCSK2, PDCD1, PDGFA, PDGFRA,
PDHB, PDK4, SLC26A4, PFN1, PI3, SERPINA4, PIK3C2G, PITX3, PLA2G4A, PLCB2, PLD1, SERPINF2, PMM2, PNMT, POLD1, PON2, PPARD, PPID, PPP1R1A, PRF1, PRH1, PRH2, PRKAR1A, PKN1, PRKD1,
MAPK10, MAP2K1, MAP2K6, PRL, PRNP, PROS1, PROX1, MASP1, PSEN1, PSG2, PSMD9, PSMD10, PTBP1, PTGDS, PTGER2, PTK2, PTPRA, PTPRC, PZP, RAC1, RAP1A, RASGRF2, RENBP, RFC1, RNASE1,
RNASE2, RPGR, RPS19, RPS20, RRAD, RYR3, S100A12, SAA1, SAFB, SCN5A, CCL19, CCL20, CCL21, CCL22, CXCL6, CX3CL1, SELPLG, SELENOP, SRSF3, SGK1, SIAH2, ST3GAL4, SLC2A4, SLC5A1, SMTN,
SLC5A3, SLC5A5, SLC6A3, SLC6A6, SLC6A8, SLC16A1, SLC25A1, SLN, SMARCA1, SMPD1, SMPD2, SNAI1, SNRNP70, SOX9, SP1, SP3, SPG7, SPRR2A, AKR1D1, SRY, SSTR2, STAT6, SULT1E1, ELOVL4, STIM1,
STXBP1, STXBP2, ABCC8, SUV39H1, TAC1, ADAM17, TBXA2R, TBXAS1, ZEB1, TRA, PPP1R11, TERT, TGFB3, TGM2, CLDN5, TNFAIP6, TNNI2, TNXB, TPD52, TRPC3, TRPC4, TTC3, TTPA, TYR, SUMO1,
UCP3, VEGFB, VEGFC, VIM, VIP, VLDLR, WARS1, WNT1, WNT11, WT1, XBP1, XIST, XRCC3, YWHAZ, ZNF202, DNALI1, PXDN, ALMS1, GHS, ECB2, SF3A2, MIA, FZD1, FZD4, FZD7,
GPR65, RAE1, RGS5, PPM1D, CYP4F2, MAPKAPK5, DEGS1, TNFSF11, PDE8B, RTCA, AOC3, SLC4A4, VAMP8, RIPK1, TNFSF13, DLK1, TNFRSF11A, IL18R1, FGF18, FGF16, NRP1, TMEM11, CFLAR, CCN4, PER3,
IER3, ARHGEF7, FUBP1, WASF1, TRPA1, ARTN, DNAJA3, LRRFIP1, AURKB, IL32, PPIG, KL, COX5A, RECQL5, FADS2, MED23, QKI, GSTO1, FHL5, GAL3ST1, SPTLC2, GOSR1, GOSR2, AKAP12, PRORP,
PPP6R2, EIF4A3, PIEZO1, SNX17, BMS1, KEAP1, TOMM70, GFPT2, MVP, NR1I3, NR1H4, DGCR2, NR2E3, HDAC6, GJC1, ABCB6, ABCC9, PPIF, BCAP31, NAMPT, ATP6AP2, MPZL2, TRIM13, STX6, RAMP1,
CNPY2, WARS2, PRMT5, GPNMB, MERTK, FST, CARM1, ZNRD2, UBD, ANP32B, SLC35A1, GNLY, SLCO1B1, TXNIP, CELF1, DCTN6, B3GNT2, NRG3, OGA, NFAT5, TCFL5, TRAF3IP2, ARPP21, TUBGCP2, LILRB1,
LYVE1, CPSF4, JTB, KIF2C, WWP2, HNRNPUL1, KIF3A, SLC2A6, WIF1, AKAP10, PADI2, CHP1, ACOT7, MGLL, CARD8, KLRK1, CD93, ATF6, SIRT2, SCAP, FAIM2, PALLD, KDM1A, PHLPP2, TBC1D9,
MPRIP, STAB1, ABRAXAS2, METAP1, MLC1, ARC, ADGRL3, SIRT4, ANGPTL2, BRD4, POFUT1, LPAR3, GCA, TXN2, SOSTDC1, SH2B1, DGCR5, PHGDH, CLEC4E, VPS33B, ERAL1, AATF, DNAI1, HSPB7, IL37,
DISC1, HPGDS, TNRC6A, RABGEF1, SGSM3, MAT2B, REM1, TMOD4, NENF, IL19, A1CF, KCNIP2, IL22, NTM, MMVP1, TMED5, ASCC1, TMED7, GLRX2, APIP, GAL, TNNI3K, ADIPOR1, RMDN1, ANGPTL4,
PLEKHO1, HSPA14, CPA4, BFAR, TLR7, PLA1A, TRPV2, ISYNA1, SIRT6, RAB14, HDAC7, GDE1, GHRL, TERF2IP, XRN1, PCDH18, CCDC93, DDIT4, TRPM4, CNNM2, NCAPG2, CASZ1, ELOVL2, SARS2, TUG1,
AGGF1, RMDN3, OGFOD1, PPP6R3, FEM1A, CDCA7L, SMPD4, SYBU, SLC30A6, ST6GALNAC1, EAF2, BTNL2, SLC2A9, CELF4, STARD7, TBX20, JPH2, PELI1, ATP10D, TENM2, CFAP97, MRTFA, TRIB3, PTBP2, NGB,
CREBZF, ZNF77, LGR6, ELOVL5, MOAP1, TINAGL1, STRA6, GREM2, TTTY15, GINGF2, NUCKS1, AIDA, CDCP1, MRPS6, ACD, NBEAL1, TRPM8, ELOVL6, NOX5, PAGR1, CDC73, SLC52A2, ADIPOR2, NDNF, RHBDF2,
KLF3-AS1, AGBL2, ZC3H12A, TET1, MAP1LC3B, SESN2, FERMT3, ROPN1L, HMCN1, TSPAN10, REG4, KBTBD7, TCHP, COQ5, AKT1S1, HHIPL1, DOT1L, IL38, RNASE7, PSRC1, ADTRP, ATAD1, ABCC11, TSLP, WNT3A,
ZNF160, DERL3, MYOCD, CLEC6A, IL17F, TMEM54, C1QTNF5, FBXO32, OMA1, LRRC3B, HSPA12B, MRGPRX3, MRGPRX4, JDP2, EARS2, HSPB6, SLCO6A1, GPR151, MUC17, TRPM6, CACUL1, PWAR1, IL34, QTGAL, PTPRVP,
MOB3C, GNAS-AS1, COMMD7, ERFE, RMDN2, PPM1L, ZNF746, SPAAR, TMTC3, CCDC63, CITED4, HFM1, OXER1, THAP5, RHOV, DCP1B, MLKL, LINC00528, DIPK2A, ZBTB12, GPRC6A, SPESP1, IL27, COL6A5, NCR3,
MRGPRX1, ASPM, NEAT1, EMC10, PPP1R42, STING1, CPP, OSTN, ACTBL2, SLC6A18, TICAM2, GSTK1, PEAR1, MIRLET7D, MIR10A, MIR122, MIR125A, MIR130A, MIR134, MIR139, MIR140, MIR142, MIR149, MIR154, MIR15A,
MIR15B, MIR181A2, MIR181C, MIR185, MIR186, MIR188, MIR192, MIR197, MIR199A1, MIR199A2, MIR19A, MIR19B1, MIR20A, MIR200A, MIR204, MIR206, MIR212, MIR214, MIR221, MIR224, MIR24-1, MIR26A1, MIR26B, MIR27A, MIR29A,
MIR301A, MIR30E, MIR31, MIR34C, MIR93, EIF2AK4, POTEKP, VN1R17P, GPR166P, MIR133B, MIR148B, MIR151A, MIR328, MIR367, MIR370, MIR424, MIR146B, MIR494, MIR497, MIR498, MIR525, MIR519D, MIR486-1, POTEM, CXADRP1,
MIR421, MIR577, HOTAIR, MIR298, KIF28P, MIR1231, MIR1825, MIR1908, TMED7-TICAM2, MIR762, MIR4306, APELA, MICA, PPR1, KLRC4-KLRK1, COMMD3-BMI1, APOC4-APOC2, TP53COR1, CERNA3, CST12P, RN7SL263P, LOC110806262, H3P23, H3P24, H3P10,
H3P40

Disease: Myocardial Infarction
UMLS: C0027051
